Abnormality Of The Penis
Homo sapiens, Harmonizome dataset DisGeNET Gene-Disease Associations

Link: https://www.disgenet.org/browser/0/1/0/C4025896
Set type: disease
Association: gene-disease associations curated from genetic association studies
Measurement: genetic association by data aggregation from genome-wide association and other genetic association studies

Genes (8):
AKT1, KLLN, PIK3CA, PTEN, SDHB, SDHC, SDHD, SEC23B
